Organism: Macaca mulatta
Source: Gene Ontology annotations
Aspect: biological process
Evidence codes: IBA biological aspect of ancestor; IEA electronic annotation

Genes annotated directly (4):
- CYB561 (cytochrome b561): involved in, IEA; IBA
- CYB561A3 (cytochrome b561 family member A3): involved in, IBA
- CYB561D2 (cytochrome b561 family member D2): involved in, IBA; IEA
- CYBRD1 (cytochrome b reductase 1): involved in, IBA; IEA

GO term: ascorbate homeostasis
Any process involved in the maintenance of an internal steady state of ascorbate at the level of a cell.
Identifier: GO:0140576
Parent terms: is a carbohydrate homeostasis
